Influenza A virus (A/Texas/UR06-0195/2007(H1N1)): curated Gene Ontology annotations
Source: UniProt-GOA
Evidence codes: ISS sequence or structural similarity

host cell cytoplasm (cellular component, GO:0030430)
- PA (Protein PA-X): located in, ISS

host cell nucleus (cellular component, GO:0042025)
- PA: located in, ISS

symbiont-mediated suppression of host cytoplasmic pattern recognition receptor signaling pathway via inhibition of MAVS activity (biological process, GO:0039545)
- PB1 (Protein PB1-F2): involved in, ISS
